Organism: Sus scrofa
Source: Gene Ontology annotations
Aspect: biological process
Evidence codes: IEA electronic annotation

Genes annotated directly (2):
- GPR180 (G protein-coupled receptor 180): involved in, IEA
- TMEM145 (transmembrane protein 145): involved in, IEA

GO term: response to pheromone
Any process that results in a change in state or activity of a cell or an organism (in terms of movement, secretion, enzyme production, gene expression, etc.) as a result of a pheromone stimulus.
Identifier: GO:0019236
Synonyms: pheromone response
Parent terms: is a response to chemical
